Relations of Homo sapiens KCNA3 in MSigDB transcription factor motif sets, through Pathway Commons

KCNA3 has its expression controlled by GFI1; MAZ; MEF2A; PBX1; STAT5A.